GO0031069 hair follicle morphogenesis
Rattus norvegicus, miEAA, miRWalk GO mature

microRNAs (2):
- rno-miR-34a-5p
- rno-miR-494-3p
